Organism: Homo sapiens
Source: Orphanet rare diseases and associated genes

Associated genes (1):
- SDHD (succinate dehydrogenase complex subunit D): candidate gene tested, (not yet assessed) PMID:12007193

Disease: Carcinoid syndrome
A rare neoplastic disease characterized by the occurrence of a hormonal syndrome resulting from secretion of humoral factors (including polypeptides, vasoactive amines, and prostaglandins) from a functional neuroendocrine tumor (particularly from the midgut), typically manifesting with increased bowel movements and diarrhea, episodic vasoactive flushes (particularly of the face), hypotension, tachycardia, venous telangiectasia, dyspnea, and bronchospasms, as well as long-term fibrotic changes in the mesentery, retroperitoneum, and of the cardiac valves.
Identifier: ORPHA:100093
Parent terms: is a Neuroendocrine neoplasm
